# negative regulation of retrograde protein transport, ER to cytosol

Organism: Gallus gallus
Source: Gene Ontology annotations
Aspect: biological process
Evidence codes: IEA electronic annotation

Any process that stops, prevents or reduces the frequency, rate or extent of retrograde protein transport, ER to cytosol.

Genes annotated directly: involved in, IEA (6):
DERL3, ERLEC1, UBAC2, UBE2G2, UBE2J1, YOD1

Identifier: GO:1904153
Synonyms: down regulation of protein dislocation from ER; down regulation of retrograde protein transport, endoplasmic reticulum to cytosol; down regulation of retrograde protein transport, ER to cytosol; down-regulation of protein dislocation from ER; down-regulation of retrograde protein transport, endoplasmic reticulum to cytosol; down-regulation of retrograde protein transport, ER to cytosol
Parent terms: is a negative regulation of protein transport; is a regulation of retrograde protein transport, ER to cytosol
Regulates: negatively regulates retrograde protein transport, ER to cytosol
